geranylgeranyl diphosphate synthase activity
Aspergillus nidulans FGSC A4, Gene Ontology annotations

Catalysis of the reaction: (2E,6E)-farnesyl diphosphate + isopentenyl diphosphate = (2E,6E,10E)-geranylgeranyl diphosphate + diphosphate.

Identifier: GO:0004311
Synonyms: farnesyltranstransferase activity; geranylgeranyl pyrophosphate synthase activity; geranylgeranyl pyrophosphate synthetase activity; geranylgeranyl-diphosphate synthase activity; geranylgeranyl-PP synthetase activity
Parent terms: is a prenyl diphosphate synthase activity
Aspect: molecular function
Evidence codes: IBA biological aspect of ancestor; IEA electronic annotation; ISS sequence or structural similarity

Genes annotated directly (1):
- ANIA_01592 (FPP/GGPP synthase family protein): enables, IBA; IEA; ISS

Genes annotated directly: enables, IBA; IEA (5):
- ANIA_00654 (protein ggpS)
- ANIA_02407 (bifunctional terpene synthase/polyprenyl synthetase family protein)
- ANIA_02611 (uncharacterized protein)
- ANIA_08143 (FPP/GGPP synthase family protein)
- ANIA_06810 (uncharacterized protein)
